Organism: Saccharomyces cerevisiae S288C
Source: Saccharomyces Genome Database phenotype annotations

Genes whose perturbation gives this phenotype (1):
- ARA1 (D-arabinose 1-dehydrogenase (NAD(P)(+)) ARA1): null, classical genetics, no affect on the concentration of intracellular dehydro-D-arabinono-1,4-lactone upon addition of D-a PMID:17097644

Phenotype: chemical compound accumulation: normal (dehydro-D-arabinono-1,4-lactone)
Parent terms: is a chemical compound accumulation: normal
